Relations of Homo sapiens CNR2 in curated interaction databases, through Pathway Commons

CNR2 interacts with ADAM21 (IntAct/BioGRID) [PMID 32296183]; ADIPOQ (IntAct/BioGRID) [PMID 32296183]; AGPAT4 (IntAct/BioGRID) [PMID 32296183]; AIFM1 (IntAct/BioGRID) [PMID 31616248]; ALDH3A2 (IntAct/BioGRID) [PMID 31616248]; ARF3 (IntAct/BioGRID) [PMID 31616248]; ARL6IP5 (IntAct/BioGRID) [PMID 31616248]; ATE1 (IntAct/BioGRID) [PMID 31616248]; ATP2A2 (IntAct/BioGRID) [PMID 31616248]; ATP2B1 (IntAct/BioGRID) [PMID 31616248]; B4GAT1 (IntAct/BioGRID) [PMID 31616248]; CANX (IntAct/BioGRID) [PMID 31616248]; CCDC47 (IntAct/BioGRID) [PMID 31616248]; CCL4 (IntAct/BioGRID) [PMID 32296183]; CLGN (IntAct/BioGRID) [PMID 31616248]; CNR1 (IntAct) [PMID 28843453, 29870711]; COMT (IntAct/BioGRID) [PMID 32296183]; COMTD1 (IntAct/BioGRID) [PMID 31616248]; COPB1 (IntAct/BioGRID) [PMID 31616248]; COQ8A (IntAct/BioGRID) [PMID 31616248]; COX4I1 (IntAct/BioGRID) [PMID 31616248]; DDOST (IntAct/BioGRID) [PMID 31616248]; DHCR24 (IntAct/BioGRID) [PMID 31616248]; DHRS7 (IntAct/BioGRID) [PMID 31616248]; DNAJA2 (IntAct/BioGRID) [PMID 31616248].
CNR2 interacts with EEF1B2 (IntAct/BioGRID) [PMID 31616248]; EMD (IntAct/BioGRID) [PMID 31616248]; FANCD2 (IntAct/BioGRID) [PMID 31616248]; FDFT1 (IntAct/BioGRID) [PMID 31616248]; FXYD3 (IntAct/BioGRID) [PMID 32296183]; GART (IntAct/BioGRID) [PMID 31616248]; GDI2 (IntAct/BioGRID) [PMID 31616248]; GGT7 (IntAct/BioGRID) [PMID 31616248]; GNA15 (HPRD) [PMID 12095632]; GPR18 (IntAct) [PMID 29870711]; GRIN1 (IntAct) [PMID 34749800]; HACD3 (IntAct/BioGRID) [PMID 31616248]; HADHA (IntAct/BioGRID) [PMID 31616248]; HADHB (IntAct/BioGRID) [PMID 31616248]; HECTD3 (IntAct/BioGRID) [PMID 31616248]; HLA-C (IntAct/BioGRID) [PMID 31616248]; HSD17B12 (IntAct/BioGRID) [PMID 31616248]; HUWE1 (IntAct/BioGRID) [PMID 31616248]; ILVBL (IntAct/BioGRID) [PMID 31616248]; KDSR (IntAct/BioGRID) [PMID 31616248]; KIAA2013 (IntAct/BioGRID) [PMID 31616248]; MT-CO2 (IntAct/BioGRID) [PMID 31616248]; MTHFD1 (IntAct/BioGRID) [PMID 31616248]; MUC15 (IntAct/BioGRID) [PMID 32296183]; NRM (IntAct/BioGRID) [PMID 32296183].
CNR2 interacts with P4HB (IntAct/BioGRID) [PMID 31616248]; PDIA3 (IntAct/BioGRID) [PMID 31616248]; PEDS1 (BioGRID) [PMID 32296183]; PEDS1-UBE2V1 (BioGRID) [PMID 32296183]; PGRMC1 (IntAct/BioGRID) [PMID 31616248]; PGRMC2 (IntAct/BioGRID) [PMID 31616248]; PI4KA (IntAct/BioGRID) [PMID 31616248]; PLS3 (IntAct/BioGRID) [PMID 31616248]; PLSCR1 (IntAct/BioGRID) [PMID 31616248]; PRDX3 (IntAct/BioGRID) [PMID 31616248]; PREB (IntAct/BioGRID) [PMID 31616248]; PRKAA1 (BioGRID) [PMID 31900314]; PSMD2 (IntAct) [PMID 25036637]; PTPRF (IntAct/BioGRID) [PMID 31616248]; RCN2 (IntAct/BioGRID) [PMID 31616248]; RER1 (IntAct/BioGRID) [PMID 31616248]; RFT1 (IntAct/BioGRID) [PMID 32296183]; RHOT2 (IntAct/BioGRID) [PMID 31616248]; RPN1 (IntAct/BioGRID) [PMID 31616248]; RPN2 (IntAct/BioGRID) [PMID 31616248]; S100A8 (IntAct/BioGRID) [PMID 31616248]; S100A9 (IntAct/BioGRID) [PMID 31616248]; SEC22B (IntAct/BioGRID) [PMID 31616248]; SEC61A1 (IntAct/BioGRID) [PMID 31616248]; SEC62 (IntAct/BioGRID) [PMID 31616248].
CNR2 interacts with SEL1L (IntAct/BioGRID) [PMID 31616248]; SELENOK (IntAct/BioGRID) [PMID 32296183]; SELENOT (IntAct/BioGRID) [PMID 31616248]; SIGMAR1 (IntAct/BioGRID) [PMID 31616248]; SLC25A3 (IntAct/BioGRID) [PMID 31616248]; SLC27A2 (IntAct/BioGRID) [PMID 31616248]; SLC35E4 (IntAct/BioGRID) [PMID 32296183]; SLC39A14 (IntAct/BioGRID) [PMID 31616248]; SLC39A2 (IntAct/BioGRID) [PMID 32296183]; SLC3A2 (IntAct/BioGRID) [PMID 31616248]; SPTLC1 (IntAct/BioGRID) [PMID 31616248]; SQSTM1 (IntAct/BioGRID) [PMID 31616248]; SSR4 (IntAct/BioGRID) [PMID 31616248]; TBL2 (IntAct/BioGRID) [PMID 31616248]; TMED10 (IntAct/BioGRID) [PMID 31616248]; TMED2 (IntAct/BioGRID) [PMID 31616248]; TMEM19 (IntAct/BioGRID) [PMID 32296183]; TMEM203 (IntAct/BioGRID) [PMID 32296183]; TMEM242 (IntAct/BioGRID) [PMID 32296183]; TMEM259 (IntAct/BioGRID) [PMID 31616248]; TMEM60 (IntAct/BioGRID) [PMID 32296183]; TMEM86A (IntAct/BioGRID) [PMID 32296183]; TMPPE (IntAct/BioGRID) [PMID 32296183]; TMX1 (IntAct/BioGRID) [PMID 31616248]; TMX3 (IntAct/BioGRID) [PMID 31616248].
CNR2 interacts with TRAP1 (IntAct/BioGRID) [PMID 31616248]; TSPO2 (IntAct/BioGRID) [PMID 32296183]; TUBA1C (IntAct/BioGRID) [PMID 31616248]; TUBB2B (IntAct/BioGRID) [PMID 31616248]; TUFM (IntAct/BioGRID) [PMID 31616248]; UBE2V1 (BioGRID) [PMID 32296183]; UBR1 (IntAct/BioGRID) [PMID 31616248]; USP9X (IntAct/BioGRID) [PMID 31616248]; VKORC1 (IntAct/BioGRID) [PMID 31616248]; XPO1 (IntAct/BioGRID) [PMID 31616248]; YIPF1 (IntAct/BioGRID) [PMID 32296183]; YIPF4 (IntAct/BioGRID) [PMID 32296183]; YIPF6 (IntAct/BioGRID) [PMID 32296183]; ZZEF1 (IntAct/BioGRID) [PMID 31616248].